Organism: Homo sapiens
Source: CellMarker 2.0
Tissue: Stomach
Condition: Gastric Cancer

Marker genes (1):
- ASPM (assembly factor for spindle microtubules): experiment (PMID 26178168)

Cell type: Oxyntic progenitor cell, Stomach, Gastric Cancer
Papers: Genome-wide analysis of the oxyntic proliferative isthmus zone reveals ASPM as a possible gastric stem/progenitor cell marker over-expressed in cancer. The Journal of pathology 2015 (PMID 26178168)
